vitiligo
Homo sapiens, DISEASES (Jensen lab), experiments channel; confidence from 1 to 5

An autoimmune disease that causes depigmentation of patches of skin resulting from loss of function or death of melanoctyes.

Identifier: DOID:12306
Synonyms: SLEV1; vitiligo-related systemic lupus erythematosus; VTLG
Parent terms: is a autoimmune disease of skin and connective tissue; is a Hypopigmentation

Genes annotated directly: confidence 1, TIGA (124):
ACSF3, ADH7, ADM5, AKTIP, ARID5B, ARRDC5, BAD, BCL2L11, BCL2L12, BCL9L, BOK, C17orf113, C4orf17, CATSPERZ, CBFA2T3, CCDC88B, CDH23, CEP19, CHRNA9, CLNK, COX17, CPT1C, CTLA4, CXCR5, DDX6,
DHX58, DNAJC4, DUSP22, ESRRA, EXOC2, FAM76B, FAP, FARP2, FASLG, FBXO45, FEM1A, FERMT3, FKBP2, FLI1, FTO, GAGE1, GAGE12C, GAGE12D, GAGE12E, GAGE12F, GAGE12G, GAGE12H, GAGE2A, GCA, GHDC,
GPR137, HCRT, HLA-B, HLA-C, HLA-DQA1, HLA-DRB1, HSPB9, ICOS, IFIH1, IL1RAPL1, IRF3, IRF4, KAT2A, KCNH4, KCNJ1, KCNK4, LHX2, MACROD1, MTTP, NEK6, NOSIP, NQO2, NRROS, NUDT22, PABPN1L,
PAGE1, PIGX, PLA1A, PLCB3, PLIN3, POGLUT1, POPDC2, PPP1R14B, PPP3CA, PRDX5, PRMT1, PRR12, PRRG2, PSMB7, PTPN1, PTPRC, RAB5C, RELCH, RHOH, RIPOR3, RNF39, RPGRIP1L, RRAS, RTKN2, SCAF1,
SEPTIN2, SERPINB1, SERPINB6, SERPINB9, SLC29A3, SMCO1, STAT5B, STIP1, STK25, TICAM1, TIMMDC1, TNFRSF11A, TNFSF11, TRMT10A, TRMT112, TRPT1, TSKS, UBE2E2, UHRF1, UNC5B, UPK2, VEGFB, WDR53, ZNF385C

Genes annotated directly: confidence 2, TIGA (116):
- ZBTB12 (zinc finger and BTB domain containing 12)
- BTNL2 (butyrophilin like 2)
- IKZF4 (IKAROS family zinc finger 4)
- LSM2 (LSM2 homolog, U6 small nuclear RNA and mRNA degradation associated)
- MC1R (melanocortin 1 receptor)
- IL2RA (interleukin 2 receptor subunit alpha)
- RSPH1 (radial spoke head component 1)
- GRM5 (glutamate metabotropic receptor 5)
- NRAP (nebulin related anchoring protein)
- PNPT1 (polyribonucleotide nucleotidyltransferase 1)
- SPATA2L (spermatogenesis associated 2 like)
- RERE (arginine-glutamic acid dipeptide repeats)
- IL15RA (interleukin 15 receptor subunit alpha)
- RSBN1 (round spermatid basic protein 1)
- TCF25 (TCF25 ribosome quality control complex subunit)
- CDK2 (cyclin dependent kinase 2)
- SLC44A4 (solute carrier family 44 member 4)
- GOLGA8F (golgin A8 family member F)
- TMPRSS3 (transmembrane serine protease 3)
- NELFE (negative elongation factor complex member E)
- RALY (RALY heterogeneous nuclear ribonucleoprotein)
- CYTH4 (cytohesin 4)
- VARS1 (valyl-tRNA synthetase 1)
- EHMT2 (euchromatic histone lysine methyltransferase 2)
- PMEL (premelanosome protein)
- SLC37A1 (solute carrier family 37 member 1)
- CUX2 (cut like homeobox 2)
- NOX4 (NADPH oxidase 4)
- ATXN2 (ataxin 2)
- CHMP1A (charged multivesicular body protein 1A)
- PYM1 (PYM1 exon junction complex associated factor)
- PHTF1 (putative homeodomain transcription factor 1)
- PA2G4 (proliferation-associated 2G4)
- HSPA1L (heat shock protein family A (Hsp70) member 1 like)
- ACO2 (aconitase 2)
- ADPRH (ADP-ribosylarginine hydrolase)
- HSPA1B (heat shock protein family A (Hsp70) member 1B)
- DGKA (diacylglycerol kinase alpha)
- CFB (complement factor B)
- ZC3H10 (zinc finger CCCH-type containing 10)
- GZMB (granzyme B)
- RPS6KA2 (ribosomal protein S6 kinase A2)
- FOXP1 (forkhead box P1)
- PTPN22 (protein tyrosine phosphatase non-receptor type 22)
- GZMH (granzyme H)
- OCA2 (OCA2 melanosomal transmembrane protein)
- STXBP6 (syntaxin binding protein 6)
- TYR (tyrosinase)
- PPP4R3B (protein phosphatase 4 regulatory subunit 3B)
- DBNDD1 (dysbindin domain containing 1)
- BCL2L15 (BCL2 like 15)
- IL2RB (interleukin 2 receptor subunit beta)
- CPVL (carboxypeptidase vitellogenic like)
- DRC4 (dynein regulatory complex subunit 4)
- SPIRE2 (spire type actin nucleation factor 2)
- HLA-A (major histocompatibility complex, class I, A)
- CHN2 (chimerin 2)
- VPS9D1 (VPS9 domain containing 1)
- HIPK1 (homeodomain interacting protein kinase 1)
- CD80 (CD80 molecule)
- ESYT1 (extended synaptotagmin 1)
- SLC45A1 (solute carrier family 45 member 1)
- HSPA1A (heat shock protein family A (Hsp70) member 1A)
- CDK10 (cyclin dependent kinase 10)
- VWA7 (von Willebrand factor A domain containing 7)
- DEF8 (differentially expressed in FDCP 8 homolog)
- SH2B3 (SH2B adaptor protein 3)
- SKIC2 (SKI2 subunit of superkiller complex)
- ZNF276 (zinc finger protein 276)
- TOB2 (transducer of ERBB2, 2)
- RAC2 (Rac family small GTPase 2)
- TMPRSS6 (transmembrane serine protease 6)
- BACH2 (BACH transcriptional regulator 2)
- RNASET2 (ribonuclease T2)
- RPS26 (ribosomal protein S26)
- HERC2 (HECT and RLD domain containing E3 ubiquitin protein ligase 2)
- AP4B1 (adaptor related protein complex 4 subunit beta 1)
- SPATA33 (spermatogenesis associated 33)
- DCLRE1B (DNA cross-link repair 1B)
- CD44 (CD44 molecule (IN blood group))
- SUOX (sulfite oxidase)
- TG (thyroglobulin)
- CASP7 (caspase 7)
- FANCA (FA complementation group A)
- CEP43 (centrosomal protein 43)
- TSBP1 (testis expressed basic protein 1)
- HLA-DRA (major histocompatibility complex, class II, DR alpha)
- PFKFB3 (6-phosphofructo-2-kinase/fructose-2,6-biphosphatase 3)
- SLC1A2 (solute carrier family 1 member 2)
- NEU1 (neuraminidase 1)
- RANGAP1 (Ran GTPase activating protein 1)
- CENPBD1P (CENPB DNA-binding domain containing 1, pseudogene)
- POLR1H (RNA polymerase I subunit H)
- CFAP36 (cilia and flagella associated protein 36)
- PHF20L1 (PHD finger protein 20 like 1)
- SSTR3 (somatostatin receptor 3)
- PLEKHS1 (pleckstrin homology domain containing S1)
- HLA-DRB5 (major histocompatibility complex, class II, DR beta 5)
- PHETA1 (PH domain containing endocytic trafficking adaptor 1)
- C2 (complement C2)
- TUBB3 (tubulin beta 3 class III)
- ERBB3 (erb-b2 receptor tyrosine kinase 3)
- TFF2 (trefoil factor 2)
- PPP1R11 (protein phosphatase 1 regulatory inhibitor subunit 11)
- PHF5A (PHD finger protein 5A)
- EIF2S2 (eukaryotic translation initiation factor 2 subunit beta)
- RBM17 (RNA binding motif protein 17)
- LPP (LIM domain containing preferred translocation partner in lipoma)
- RAB5B (RAB5B, member RAS oncogene family)
- UBASH3A (ubiquitin associated and SH3 domain containing A)
- TEF (TEF transcription factor, PAR bZIP family member)
- PRDM7 (PR/SET domain 7)
- RPL41 (ribosomal protein L41)
- TFF1 (trefoil factor 1)
- C1QTNF6 (C1q and TNF related 6)
- CTSG (cathepsin G)
